Human respiratory syncytial virus (strain RSB6256): curated Gene Ontology annotations
Source: UniProt-GOA
Evidence codes: ISS sequence or structural similarity

extracellular region (cellular component, GO:0005576)
- G (Major surface glycoprotein G): located in, ISS

host cell plasma membrane (cellular component, GO:0020002)
- G: located in, ISS

virion membrane (cellular component, GO:0055036)
- G: located in, ISS
